# hypotrichosis-lymphedema-telangiectasia syndrome

Organism: Danio rerio
Source: Alliance of Genome Resources disease annotations
Evidence codes: IEA electronic annotation

A syndrome characterized by onset at birth or early childhood of progressive hypotrichosis, lymphedema, and telangiectasia that has material basis in homozygous or compound heterozygous mutation in the SOX18 gene on chromosome 20q13.33.

Associated genes (1):
- sox18 (SRY-box transcription factor 18): implicated via orthology, IEA based on SOX18 (Hsa)

Identifier: DOID:0111361
Synonyms: HLTS
Parent terms: is a autosomal recessive disease; is a telangiectasis; is a syndrome; is a hypotrichosis; is a lymphedema
Child terms with annotated genes: hypotrichosis-lymphedema-telangiectasia-renal defect syndrome (1)
